Organism: Homo sapiens
Source: Probes & Drugs

Targets (8):
- GRM6 (glutamate metabotropic receptor 6): cellular pActivity 6.12
- GAA (alpha glucosidase): biochemical pActivity 4.3
- ALDH1A1 (aldehyde dehydrogenase 1 family member A1): biochemical pActivity 4.6
- REP: biochemical pActivity 5.5
- MAPT (microtubule associated protein tau): biochemical pActivity 4.72
- FFP: biochemical pActivity 4.7
- NPSR1 (neuropeptide S receptor 1): biochemical pActivity 8.4
- HPGD (15-hydroxyprostaglandin dehydrogenase): biochemical pActivity 4.5

Compound: PD121351
